Organism: Canis lupus familiaris
Source: Gene Ontology annotations
Aspect: biological process
Evidence codes: ISS sequence or structural similarity

Genes annotated directly (1):
- PDPN (podoplanin): involved in, ISS

GO term: regulation of myofibroblast contraction
Any process that modulates the frequency, rate or extent of myofibroblast contraction.
Identifier: GO:1904328
Synonyms: regulation of MF contraction; regulation of MFB contraction
Parent terms: is a regulation of actin filament-based movement
Regulates: regulates myofibroblast contraction
